glial limiting end-foot
Mus musculus, Gene Ontology annotations

Terminal process of astrocyte that extends to the surface of the central nervous system. Together, glial limiting end-feet form the glial limiting membrane or glia limitans.

Identifier: GO:0097451
Synonyms: glial limiting endfoot
Parent terms: is a astrocyte end-foot
Aspect: cellular component
Evidence codes: IDA direct assay; IEA electronic annotation; ISO sequence orthology

Genes annotated directly (3):
- Eif2s1 (eukaryotic translation initiation factor 2, subunit 1 alpha): located in, ISO; IEA
- Slc17a8 (solute carrier family 17 (sodium-dependent inorganic phosphate cotransporter), member 8): located in, ISO; IEA
- Adgrg1 (adhesion G protein-coupled receptor G1): located in, IDA PMID:18509043
